# PPP1R1B

Organism: Homo sapiens
Source: Harmonizome dataset Pathway Commons Protein-Protein Interactions
Set type: interacting protein
Association: protein-protein associations from low-throughput or high-throughput protein-protein interaction data
Measurement: association by data aggregation

protein phosphatase 1, regulatory (inhibitor) subunit 1B. This gene encodes a bifunctional signal transduction molecule. Dopaminergic and glutamatergic receptor stimulation regulates its phosphorylation and function as a kinase or phosphatase inhibitor. As a target for dopamine, this gene may serve as a therapeutic target for neurologic and psychiatric disorders. Multiple transcript variants encoding different isoforms have been found for this gene. [provided by RefSeq, Oct 2011] (NCBI Entrez Gene Database, 84152)

Genes (24):
PRKACA, CDK5, PPP2R1A, CALM1, PPP1CA, PPP3CB, PPP2R5D, PDE4B, PRKAR2B, PRKAR2A, PPP3CA, PRKACG, DLGAP4, CSNK2A1, PPP2CA, PPP2CB, PPP1CC, ROBO2, PPP2R1B, PRKX, CSNK2A2, PPP3CC, PRKACB, PPP3R1

Link: http://www.ncbi.nlm.nih.gov/gene/84152
